Relations of Homo sapiens MAOB in MSigDB transcription factor motif sets, through Pathway Commons

MAOB has its expression controlled by CUX1; LEF1; SOX9; SP1.